Organism: Danio rerio
Source: Gene Ontology annotations
Aspect: biological process
Evidence codes: IBA biological aspect of ancestor; IDA direct assay; IEA electronic annotation; IGI genetic interaction; ISS sequence or structural similarity

Genes annotated directly (5):
- pax7b (paired box 7b): acts upstream of or within, IGI with pax7a PMID:28279710
- zgc:162255 (zgc:162255): involved in, ISS
- srfa (serum response factor a): involved in, IEA
- pax7a (paired box 7a): acts upstream of or within, IGI with pax7b PMID:28279710
- sdc4 (syndecan 4): acts upstream of or within, IDA PMID:18753130

Genes annotated directly: involved in, IBA (7):
- arhgef19 (Rho guanine nucleotide exchange factor 19)
- dcbld2 (discoidin, CUB and LCCL domain containing 2)
- dspa (desmoplakin a)
- dspb (desmoplakin b)
- eppk1 (epiplakin 1)
- evpla (envoplakin a)
- plecb (plectin b)

Further genes annotated to more specific terms (67):
f7l, fga, si:dkey-163m14.6, rhoac, fgl1, arhgap24, f8, syt7a, procb, mfap4.3, prkcbb, lrrc32, serpind1, angptl2b, angptl4, tfpia, f13a1a.2, prcp, si:ch211-132p1.2, prozb, syt7b, vkorc1, nfe2, f7i, si:ch73-40a2.1,
rhoab, hpse, f9bl, sel1l, g6fl, serpina10b, si:ch211-157b11.8, f10, mylka, si:ch211-247j9.1, f2, adra2c, fgl1b, mfap4.5, f2rl1.1, esama, mfap4.4, f2r2.1, si:dkey-163m14.2, gp1ba, p2ry1, f3b, dysf, plg, f2rl2,
rhoaa, angptl3, si:ch211-203k16.3, f2r2.2, angptl1b, habp2, f13a1a.1, prkcaa, hpn, mfap4.13, fermt3a, f2rl1.2, fermt3b, proza, myofl, rhocb, adra2db

GO term: wound healing
The series of events that restore integrity to a damaged tissue, following an injury.
Identifier: GO:0042060
Parent terms: is a response to wounding
Child terms with annotated genes: plasma membrane repair (4); blood coagulation (56); angiogenesis involved in wound healing (2); epiboly involved in wound healing (6)
